Organism: Homo sapiens
Source: Harmonizome dataset GO Biological Process Annotations 2023
Set type: biological process
Association: gene-biological process associations from curated gene annotations
Measurement: association by literature curation

Genes (60):
- ACKR3 (atypical chemokine receptor 3)
- CCL1 (C-C motif chemokine ligand 1)
- CCL11 (C-C motif chemokine ligand 11)
- CCL13 (C-C motif chemokine ligand 13)
- CCL14 (C-C motif chemokine ligand 14)
- CCL15 (C-C motif chemokine ligand 15)
- CCL16 (C-C motif chemokine ligand 16)
- CCL17 (C-C motif chemokine ligand 17)
- CCL18 (C-C motif chemokine ligand 18)
- CCL19 (C-C motif chemokine ligand 19)
- CCL2 (C-C motif chemokine ligand 2)
- CCL20 (C-C motif chemokine ligand 20)
- CCL21 (C-C motif chemokine ligand 21)
- CCL22 (C-C motif chemokine ligand 22)
- CCL23 (C-C motif chemokine ligand 23)
- CCL24 (C-C motif chemokine ligand 24)
- CCL25 (C-C motif chemokine ligand 25)
- CCL26 (C-C motif chemokine ligand 26)
- CCL3 (C-C motif chemokine ligand 3)
- CCL3L1 (C-C motif chemokine ligand 3 like 1)
- CCL4 (C-C motif chemokine ligand 4)
- CCL4L1 (C-C motif chemokine ligand 4 like 1)
- CCL5 (C-C motif chemokine ligand 5)
- CCL7 (C-C motif chemokine ligand 7)
- CCL8 (C-C motif chemokine ligand 8)
- CCR1 (C-C motif chemokine receptor 1)
- CCR2 (C-C motif chemokine receptor 2)
- CX3CL1 (C-X3-C motif chemokine ligand 1)
- CXCL1 (C-X-C motif chemokine ligand 1)
- CXCL10 (C-X-C motif chemokine ligand 10)
- CXCL11 (C-X-C motif chemokine ligand 11)
- CXCL12 (C-X-C motif chemokine ligand 12)
- CXCL13 (C-X-C motif chemokine ligand 13)
- CXCL2 (C-X-C motif chemokine ligand 2)
- CXCL3 (C-X-C motif chemokine ligand 3)
- CXCL5 (C-X-C motif chemokine ligand 5)
- CXCL6 (C-X-C motif chemokine ligand 6)
- CXCL8 (C-X-C motif chemokine ligand 8)
- CXCL9 (C-X-C motif chemokine ligand 9)
- DOCK8 (dedicator of cytokinesis 8)
- DUSP1 (dual specificity phosphatase 1)
- FOXC1 (forkhead box C1)
- GPR35 (G protein-coupled receptor 35)
- GPR75 (G protein-coupled receptor 75)
- LRCH1 (leucine rich repeats and calponin homology domain containing 1)
- OXSR1 (oxidative stress responsive kinase 1)
- PF4 (platelet factor 4)
- PF4V1 (platelet factor 4 variant 1)
- PPBP (pro-platelet basic protein)
- PTK2B (protein tyrosine kinase 2 beta)
- RHOA (ras homolog family member A)
- RIPOR2 (RHO family interacting cell polarization regulator 2)
- SH2B3 (SH2B adaptor protein 3)
- SLC12A2 (solute carrier family 12 member 2)
- STK39 (serine/threonine kinase 39)
- TFF2 (trefoil factor 2)
- WNK1 (WNK lysine deficient protein kinase 1)
- XCL1 (X-C motif chemokine ligand 1)
- XCL2 (X-C motif chemokine ligand 2)
- ZC3H12A (zinc finger CCCH-type containing 12A)

Gene list: cellular response to chemokine
Link: http://amigo.geneontology.org/amigo/term/GO_1990869
